Organism: Homo sapiens
Source: Gene Ontology annotations
Aspect: biological process
Evidence codes: IEA electronic annotation

Genes annotated directly (1):
- GHRL (ghrelin and obestatin prepropeptide): involved in, IEA

GO term: positive regulation of gastric mucosal blood circulation
Any process that activates or increases the frequency, rate or extent of gastric mucosal blood circulation.
Identifier: GO:1904346
Synonyms: positive regulation of stomach mucosal blood circulation; up regulation of gastric mucosal blood circulation; up regulation of stomach mucosal blood circulation; up-regulation of gastric mucosal blood circulation; up-regulation of stomach mucosal blood circulation; upregulation of gastric mucosal blood circulation
Parent terms: is a positive regulation of blood circulation; is a regulation of gastric mucosal blood circulation
Regulates: positively regulates gastric mucosal blood circulation
